Mpv17/pmp22 putative mitochondrial channel family (MPV17L)
Drosophila melanogaster, FlyBase gene groups

Identifier: FBgg0001947
Parent terms: subgroup of Mpv17/pmp22 channel family (PMP22-MPV17)

Members (9):
CG12355, CG14777, CG14778, CG1662, CG32262, CG32263, CG5906, Mpv17, plh
